microRNA set: AC006942.4
Species: Homo sapiens
Database: miEAA, NPInter mature

microRNAs (2):
hsa-miR-296-3p hsa-miR-103a-2-5p
